# leigh disease

Organism: Homo sapiens
Source: Harmonizome dataset DISEASES Text-mining Gene-Disease Association Evidence Scores
Set type: disease
Association: gene-disease associations from automated text-mining of biomedical literature
Measurement: association by text-mining

A mitochondrial metabolism disease characterized by progressive loss of mental and movement abilities. Symptoms usually begin between ages of three months and two years and include loss of appetite, vomiting, irritability and seizure activity. (Human Disease Ontology, DOID_3652)

Genes (130):
SURF1, NPTX2, NDUFS8, SCO2, LRPPRC, NDUFA1, NDUFV1, COX10, TACO1, COX15, NDUFAF6, PDHA1, NDUFS1, NDUFAF5, SDHAF1, SLC19A3, SCO1, GATB, PTCD1, MTFMT, NDUFA8, PDHB, COX7A2L, NDUFS2, NDUFS4,
BOLA3, NDUFAF2, NDUFS7, NDUFA12, PC, GYG2, PDHX, COX17, NDUFB3, NDUFA2, MTRFR, MTRF1, MTRF1L, COQ2, DLD, AARS2, POLG, SERAC1, NDUFS6, ATP5F1E, SDHA, NDUFA10, COX11, LIAS, RMND1,
IARS2, TMEM70, PDP2, TTC19, DARS2, CRLS1, NDUFA9, NDUFAF1, MARS2, THTPA, HIBCH, LIPT1, SUCLG1, NDUFB6, SLIRP, DSCR8, MT-ATP8, SDHC, COXFA4, DNAJC19, GFM1, TSFM, TRMU, OPA3, DNAH8,
ECHS1, CS, SDHB, NFU1, SDHD, ATCAY, GLRX5, TWNK, TK2, SDHAF2, NDUFV2, SUCLA2, GCSH, PDSS2, PDP1, TIMM8A, MTO1, BCS1L, NDUFS3, PAPSS1, OGDH, ATP5PO, SLC12A6, RANBP2, GLDC,
AHSG, SLC27A1, SLC25A4, DLAT, UCP1, CDSN, SUOX, LGALS4, MRPL58, AK1, FLAD1, PCYT1A, GDAP1, COL6A3, GZMM, FXN, QDPR, GCDH, NDUFAB1, SETD1A, SACS, ATP11A, MRPS7, EEF1A1, OPA1,
MARS1, TFAM, NFIC, TKT, NFIX
